Organism: Homo sapiens
Source: ChEA3 tissue library, muscle
Content: genes co-expressed with the factor in samples of this tissue

Co-expressed genes (300):
ZFP36, CSRNP1, C11orf96, CXCL2, SELE, SOCS3, DNAJB1, HSPA1A, JUND, CEBPD, HSPA1B, FOS, EGR1, DUSP1, ICAM1, IER2, KLF2, GADD45B, JUN, NFKBIA, BCL3, TNFRSF18, DUSP2, PDPN, NR4A2,
NR4A1, TYMP, KLF4, VWA1, RELB, FOSB, KLF6, ADAMTS4, EGR2, NFKBIZ, RHOB, NPW, IRF1, HES5, CLSTN3, ATF3, LINGO2, PIM1, ZPR1, DIO3, KRT6B, KRT6C, PROK1, KRT16, IER5,
SH2D2A, PITX1, RND1, SPINK6, CHRDL2, MAFF, IGFL2, PPP1R15B, NKD2, NFIL3, SFN, CILP2, GJA4, SOX10, PPP1R15A, ODAPH, DSCAM, GPRC5A, KRT6A, GABRQ, TNFAIP2, IFNGR2, KRT14, DLK1, CCDC184,
SPRR2D, ARID5A, PRRX2, NFKB1, TAFA5, BEGAIN, KRT17, PITPNC1, CDC42EP4, KRT16P5, SBNO2, LAMP5, FOSL2, CLDN4, GAS7, IL23A, CCL8, RGS1, KANK4, NPPC, TRIM47, SPRR1B, DKK2, ANO1, NFKB2,
IER5L, CDKN1C, TDO2, DCHS2, ARHGEF19, CD83, ITPKB, ADORA2A, EGR4, EGR3, EGFL6, KRT16P4, CCL3, CXCR4, STRA6, AQP1, GNA15, NINJ1, SPRR1A, DUSP8, ACKR3, PDLIM4, ZFP36L1, KDM6B, GJB3,
NFKBIE, TLNRD1, ITPKC, MMP9, ZSWIM4, TLE3, LRRC32, PKP3, SOWAHC, LY6H, TGFB3, GJB2, TMEM215, KRT16P6, F3, ID3, SUSD6, CHSY1, DENND2B, STXBP6, GPX5, ARF1P3, ZBED2, CCN1, SMAD7,
CCK, PTGES, SERTAD1, SERPINB5, XBP1, BTG1, KRT16P3, HSPA7, FDCSP, KRT16P1, TNFAIP3, TBX3, ZC3H12A, FZD10, GNAI1, RALGDS, WFDC1, PTHLH, RFX2, MMP10, XYLT1, GAL, SPRR2E, PNRC1, KLK12,
RARB, ITPRIP, RHCG, SERPINB3, TSHZ3, MAP3K8, HSPH1, SLC17A9, ZNF302, STK24, SLC39A14, CYP26B1, ETV6, COL20A1, ETS2, PTK7, KRT16P2, ZNF736P11Y, C17orf107, PI15, TGFBR3, PHF13, WFDC2, KRT84, MADCAM1,
MCL1, MFHAS1, CNFN, MEX3D, RNF225, KLF10, GLI3, CEACAMP3, RPS16P9, BTG2, HIVEP3, PRKD2, CLDN17, CIMAP1B, STX11, CMKLR1, ARHGEF3, SIPA1, TNC, KLF3, TBC1D10A, FNDC11, SKI, JAK3, BDKRB1,
RGS2, TTLL8, PTGS2, GJB5, CREB3L1, TGIF1, NID1, ABL1, SLITRK6, SPSB1, NRARP, TNFRSF1A, MT1JP, BAIAP2L1, MUCL1, TSKU, OXT, CDC42EP5, SH3PXD2B, KCNIP3, DUOXA1, H1-10, MPZ, ERF, OSBPL5,
GJB6, KLF7, GHC-602D8.2, CRISPLD2, MYC, LYPD3, PRLR, COL6A2, SLC49A3, BTG3, ERP27, WIPF1, KCNA3, AGPAT4, CTHRC1, PLEKHG1, FCER2, INS-IGF2, MPZL1, PIM3, HSPA6, HIC1, ING1, SOCS2, PPRC1,
NOTCH1, WHRN, RP4-730D4.1, SNAI2, EDNRB, TTC21A, TMPRSS11E, RCVRN, EFHD2, SHB, RELA, NECTIN4, TSHZ2, RARA, LRRC8A, ETS1, USP42, OLFM2, F10, GPR183, MATN2, ELK3, IER3, TAPBP, CEBPB

Transcription factor: JUNB (JunB proto-oncogene, AP-1 transcription factor subunit)
